JUNB (JunB proto-oncogene, AP-1 transcription factor subunit)
Homo sapiens, ChEA3 tissue library, circulatory

Content: genes co-expressed with the factor in samples of this tissue

Co-expressed genes (300):
ZFP36 DUSP1 EGR1 FOS KLF4 EGR2 FOSB CTD-3105H18.5 CTD-2370N5.3 GPR132 NKG7 CD8B CCL4L2 GPR65 RP11-435P24.2 ST20 JUN RGS2 APOBEC3G NR4A2 CCL5 ICAM4 ATP5MGP7 CIMAP1B DEF6
SEMA4A CD96 HLA-DPB1 PILRA ATF3 CD8A HSPA6 IER2 IL18RAP AL353662.1 GPR183 AIF1 NAPSB GADD45B LCK FTLP17 SIGLEC7 FCGR1A ITGB2 RPL5P28 EGR3 RP11-142L4.2 AC006978.6 RP11-283C24.2 GAP43
CALHM6 HCAR2 CD48 HLA-DMA RHCG SMAD7 SAT1 GZMB OTOA RP11-12A2.1 TNFSF14 CD3D HLA-DQB1 ARL4C CDKN2AIP TASL VCPKMT RP11-101E19.8 CCR5 ALOX5 XCL1 SLC16A6 HSPE1P4 TESK2 CCNL1
CXCR6 B2M CD2 AC092933.4 PVRIG MS4A6A CLEC12A C1QA COX17P1 CD58 FBXW10 RP11-457M11.6 AQP3 TNFAIP3 KLRB1 RP11-465B22.3 FCGR1BP SEC14L4 CRYBB1 CH17-8C20.5 ZNF10 MMP9 COXFA4L3 RPS15AP17 SOCS3
C1DP1 GPR42 CCL4 RASSF5 CTD-3066C23.1 JAML AC006042.8 CALM1P2 AL132640.1 RAMAC TTYH2 IGHVII-30-43 SLAMF1 IL10 GAPT BCL2A1 RGPD1 GCHFR TRAF1 NDUFB2 TRAT1 ZFP91-CNTF PTPRCAP IER5 BTG1
ICOS NFKBIA FTLP14 ELOCP33 FCER1G SERPINB11 NT5C3A CD52 MIOX HCST RPL12P18 ATP5MKP1 RPS23P8 H3-3B EREG MAP3K8 CD300LB HEXIM1 NCF1B CPVL IL23A ZSWIM7 RP11-422P24.9 MTND1P23 SERPINA2
ARID5A CLEC2D RSRC2 EVI2A PNRC2P1 NACA3P RP11-96L14.7 TYROBP TRBC1 CTD-2027G2.1 TPRG1 CTB-63M22.1 RP11-271C24.3 TEX14 GZMA AC005300.5 AC007390.4 FDX1 CD6 RP11-325O24.5 TTLL10 RPL6P27 GCNA TMEM128 SDS
BATF RP11-157G21.2 RPS27P20 SELENOK CCL3 BCL11B RPL12P47 CD247 HLA-DRB1 ID2 CHN2 RPL3P4 XCL2 HLA-B PSMC1P5 APOC1 DPM3 ACOD1 GMFG GADD45G CREM CST7 AL691477.1 CXCL2 AL049794.1
SH2D2A TSSC2 PTPN22 RUNX3 RP11-208P4.1 NBPF12 RP11-76H14.2 DIRAS2 CIDECP1 HSPE1P14 CYP21A2 RFESD BIRC3 PTGER2 TREM2 NRBF2P3 NBPF9 SNRPFP1 PBX4 FOLR2 LYSET NFE2L2 HLA-DRA COX5B RABGEF1
HSPA1A DUSP10 AIM2 TENT5C CSRNP1 ZNF157 FTLP5 NCF4 RP11-34P1.2 RP11-756A22.7 BHLHE40 AC010980.2 AC093826.1 FAM177A1 CCDC152 RPS27P27 MNDA CLEC5A CNBD2 CCL20 PNRC1 SLC7A5P1 FBXO34 SIK1 MTND4LP1
RP11-480N24.4 CTD-2062F14.2 FBP1 CCDC110 IL2RG PPP1R15A WASHC2EP IGHVII-23-1 CYCSP30 RPL21P24 GZMH RP3-370M22.8 CCL8 RP11-277P12.6 RGS1 CIRSR TCHH RP11-389O22.4 DCSTAMP P2RY10 FAM178B CA2 FPR1 KLRC1 RPL37P1
TRIB1 COX6A1 YTHDC1 RP11-434J24.2 LAMTOR5 TIMM8BP2 CHURC1-FNTB PLEK DDIT3 IFI30 BIK LYSMD2 ELOCP29 AC004953.1 RNF43 KRT8P30 DYNLL1P7 PMAIP1 FGD3 KLF10 LSMEM1 RPL23AP38 AC007383.6 RPS20P1 THEMIS
